# transcriptional repressor activity, RNA polymerase II transcription regulatory region sequence-specific binding (GO:0001227)

Organism: Caenorhabditis elegans
Source: WormEnrichr library Coexpression Predicted GO Molecular Function 2018
Set type: genes predicted for the term from their co-expression with genes already linked to it

Genes (48):
- syd-2 (Liprin-alpha)
- efn-4 (Ephrin-4)
- pap-1 (Poly(A) polymerase)
- cbp-1 (Protein cbp-1)
- ebax-1 (SWIM-type domain-containing protein)
- inx-3 (Innexin-3)
- dlg-1 (Disks large homolog 1)
- hlh-2 (Helix-loop-helix protein hlh-2)
- sor-1 (Sop-2-related protein 1)
- egl-46 (Transcription factor egl-46)
- chd-3 (Chromodomain-helicase-DNA-binding protein 3 homolog)
- alg-2 (Protein argonaute-1)
- hbl-1 (C2H2-type domain-containing protein;Hunchback-like protein)
- syg-2 (Nephrin;Synaptogenesis protein syg-2)
- hmp-1 (Alpha-catenin-like protein hmp-1;Vinculin)
- let-418 (Protein let-418)
- mec-8 (RRM domain-containing protein)
- lsy-2 (Zinc finger protein lsy-2)
- cam-1 (Tyrosine-protein kinase receptor cam-1)
- lgl-1 (Lethal giant larvae homologue 2 domain-containing protein)
- htz-1 (Histone H2A.V)
- asd-1 (RRM domain-containing protein)
- utx-1 (JmjC domain-containing protein)
- kin-32 (Inactive tyrosine-protein kinase kin-32)
- dpy-27 (Chromosome condensation protein dpy-27)
- ceh-20 (Homeobox protein ceh-20)
- ham-3 (SWI/SNF chromatin-remodeling accessory subunit 1)
- epg-7 (Autophagy-related protein 11 C-terminal domain-containing protein)
- hst-6 (Heparan-sulfate 6-O-sulfotransferase)
- gldi-4 (ZZ-type domain-containing protein)
- ldb-1 (LIM domain-binding protein 1;LIM interaction domain-containing protein)
- cst-1 (Serine/threonine-protein kinase cst-1 37kDa subunit)
- osg-1 (Rho guanine nucleotide exchange factor osg-1)
- swan-1 (WD_REPEATS_REGION domain-containing protein)
- daf-19 (RFX-like transcription factor daf-19)
- mbk-2 (Dual specificity tyrosine-phosphorylation-regulated kinase mbk-2)
- dhhc-1 (Palmitoyltransferase)
- cfz-2 (Frizzled-2)
- F14B4.1 (EGF-like domain-containing protein)
- abl-1 (F-actin binding domain-containing protein;Tyrosine-protein kinase;Tyrosine-protein kinase abl-1)
- peli-1 (Protein pellino)
- let-526 (ARID domain-containing protein)
- hmg-1.2 (High mobility group protein 1.2)
- grdn-1 (Girdin homolog)
- atf-6 (Transcription factor atf-6 homolog)
- pkn-1 (protein kinase C)
- pbrm-1 (Bromo domain-containing protein;HMG box domain-containing protein)
- ttyh-1 (Protein tweety homolog 1)
